Organism: Homo sapiens
Source: Enrichr library Cancer Cell Line Encyclopedia
Set type: genes highly expressed in a cancer cell line relative to other lines
Resource: https://portals.broadinstitute.org/ccle/home

Genes (145):
MIXL1 MTM1 GLI1 KRTAP4-4 COL4A6 NTS GPR155 PTPRZ1 EIF4E3 GASK1B CYB5B OLFM2 CLPTM1L SLC17A7 TOM1L2 SNCA HOXA2 SALL4 RANBP2 PCDH9 ARB2A RBM20 IL17RD SYPL2 ASB14
LOC100506013 KCNJ2-AS1 ZFP64 EPYC PROK2 RASL10A TMEM88 FGF20 ADAMTS18 GPC3 AKR1E2 CALHM5 WDR47 MBIP ASXL3 SMR3B EPHA7 GCG LOC100288198 DPF1 KCNJ2 KCNJ12 FGF8 PLRG1 ZNF442
PLEKHG1 LOC730098 NR2F1 DCHS2 NKX3-2 LOC100133311 NKX2-8 FGF10 PDE4D LOC100192378 WDR75 ZFHX4 PAPSS1 ZNF503-AS2 USP27X LOC648691 MAGEA4 RMDN2 LRRC4C MMRN1 DSG1 LCA5 ROBO2 SP4 SKIDA1
ARHGAP24 LOC100507605 MAMDC2 SP5 PAGE4 LOC100506622 LOC100505963 MEOX2 NKAIN3 ADAMTSL1 OSR2 FAM171B MIR1915HG LINC01148 CNPY1 NEBL MMP10 SIK2 LOC100507461 DACH1 ERBB4 TNFRSF19 LINC00472 MGC45800 UTF1
GNAL ZNF283 DLX5 ELFN1 CCDC141 SLC52A3 KERA SAGE1 PCDH18 SLC25A21 COX7A1 LTK LRP4 LOC100287015 CCDC160 DSC1 GAD1 HOATZ FAT4 DLGAP1 TUBD1 LOC641364 NELL2 ZNF540 LOC100506108
EGLN1 SP8 RBPMS2 MUC7 PAX6 PHF6 HMCN1 SLF1 SIX3 KIF1A BTG4 KLHL14 ZNF503 SEMA3E FGD5 INTU DPPA2 PI15 ADAM2 LEMD3

Set: AZ521 STOMACH
